seryl-tRNA aminoacylation
Mus musculus, Gene Ontology annotations

The process of coupling serine to seryl-tRNA, catalyzed by seryl-tRNA synthetase. The seryl-tRNA synthetase is a class-II synthetase. The activated amino acid is transferred to the 3'-OH group of a serine-accetping tRNA.

Identifier: GO:0006434
Parent terms: is a tRNA aminoacylation for protein translation
Child terms with annotated genes: mitochondrial seryl-tRNA aminoacylation (1)
Aspect: biological process
Evidence codes: IBA biological aspect of ancestor; IEA electronic annotation; ISO sequence orthology; ISS sequence or structural similarity

Genes annotated directly (2):
- Sars2 (seryl-aminoacyl-tRNA synthetase 2): involved in, IEA; ISS PMID:10764807
- Sars1 (seryl-tRNA synthetase 1): involved in, IEA; ISS; IBA; ISO
